Organism: Homo sapiens
Source: Harmonizome dataset HMDB Metabolites of Enzymes
Set type: metabolite
Association: protein-metabolite associations by manual literature curation
Measurement: association by literature curation

Genes (108):
AGK, AKAP13, ARAF, ARHGAP29, ARHGAP45, ARHGEF2, ARHGEF28, AWAT1, AWAT2, BRAF, CDC42BPA, CDC42BPB, CDC42BPG, CDIPT, CDS1, CDS2, CEL, CHPT1, CIT, DAGLA, DAGLB, DEF8, DGAT1, DGAT2, DGAT2L6,
DGKA, DGKB, DGKD, DGKE, DGKG, DGKH, DGKI, DGKK, DGKQ, GAL3ST1, GMIP, KSR1, KSR2, LIPC, LIPE, LIPF, LIPG, LPL, MOGAT1, MOGAT2, MOGAT3, MYO9B, PCYT1A, PGS1, PITPNM1,
PLCB1, PLCB2, PLCB3, PLCB4, PLCD1, PLCD3, PLCD4, PLCE1, PLCG1, PLCG2, PLCH1, PLCH2, PLCZ1, PLEKHM1, PLEKHM3, PLPP1, PLPP2, PLPP3, PNLIP, PNLIPRP1, PNLIPRP2, PNLIPRP3, PNPLA2, PNPLA3, PNPLA4,
PRKCA, PRKCB, PRKCD, PRKCE, PRKCG, PRKCH, PRKCI, PRKCQ, PRKCZ, PRKD1, PRKD2, PRKD3, RAF1, RAPGEF2, RASGRP1, RASGRP2, RASGRP4, RASSF1, ROCK1, ROCK2, SGMS1, SGMS2, SLC27A1, STAC3, TNS2,
TRPC3, TRPC6, TRPC7, UNC13A, UNC13B, UNC13C, VAV2, VAV3

Gene set: DG(16:0/0:0/20:4n3)
Link: http://www.hmdb.ca/metabolites/HMDB56032
